Organism: Rattus norvegicus
Source: Gene Ontology annotations
Aspect: biological process
Evidence codes: IEA electronic annotation; ISO sequence orthology; ISS sequence or structural similarity

Genes annotated directly (2):
- Gpr156 (G protein-coupled receptor 156): involved in, ISS; ISO
- Emx2 (empty spiracles homeobox 2): involved in, IEA; ISO

GO term: stereocilium bundle organization
A process that is carried out at the cellular level which results in the assembly, arrangement of constituent parts, or disassembly of a sensory hair cell stereocilium bundle.
Identifier: GO:0160194
Parent terms: is a cellular component organization
